GO term: iron-sulfur cluster assembly complex
Species: Bos taurus
Database: Gene Ontology annotations
Description: A protein complex capable of assembling an iron-sulfur (Fe-S) cluster.
Identifier: GO:1990229
Parent terms: is a protein-containing complex; part of cytoplasm
Child terms with annotated genes: cytosolic [4Fe-4S] assembly targeting complex (6); mitochondrial [2Fe-2S] assembly complex (6); mitochondrial [4Fe-4S] assembly complex (2)
Aspect: cellular component
Evidence codes: IEA electronic annotation

Genes annotated directly (3):
- ISCA1 (iron-sulfur cluster assembly 1): part of, IEA
- IBA57 (iron-sulfur cluster assembly factor IBA57): part of, IEA
- NUBP1 (NUBP iron-sulfur cluster assembly factor 1, cytosolic): part of, IEA

Further genes annotated to more specific terms (13):
- CIAO1 (cytosolic iron-sulfur assembly component 1)
- CIAO2A (cytosolic iron-sulfur assembly component 2A)
- CIAO2B (cytosolic iron-sulfur assembly component 2B)
- CIAO3 (cytosolic iron-sulfur assembly component 3)
- CIAPIN1 (cytokine induced apoptosis inhibitor 1)
- FXN (frataxin)
- ISCA2 (iron-sulfur cluster assembly 2)
- ISCU (iron-sulfur cluster assembly enzyme)
- LOC533308 (iron-sulfur cluster scaffold homolog (E. coli)-like)
- LYRM4 (LYR motif containing 4)
- MMS19 (MMS19 homolog, cytosolic iron-sulfur assembly component)
- NDUFAB1 (NADH:ubiquinone oxidoreductase subunit AB1)
- NFS1 (NFS1 cysteine desulfurase)
